Organism: Homo sapiens
Source: Human Protein Atlas

Genes (80):
CASP6, CD5, CDR2, COX6C, DGKA, ENSG00000289723, MB21D2, MORC2, MT1G, NOAZFP, NXPE3, PEX16, PRDX2, RAD51C, RBL1, TPO, TRAJ11, TRAJ14, TRAJ16, TRAJ24, TRAJ26, TRAJ3, TRAJ31, TRAJ34, TRAJ37,
TRAJ38, TRAJ39, TRAJ4, TRAJ41, TRAJ42, TRAJ43, TRAJ44, TRAJ47, TRAJ5, TRAJ50, TRAJ52, TRAJ53, TRAJ54, TRAJ7, TRAJ9, TRAV10, TRAV12-2, TRAV13-1, TRAV17, TRAV19, TRAV21, TRAV22, TRAV25, TRAV27, TRAV3,
TRAV34, TRAV36DV7, TRAV38-1, TRAV38-2DV8, TRAV39, TRAV40, TRAV5, TRAV8-2, TRAV8-4, TRAV8-6, TRBJ1-3, TRBJ1-4, TRBV10-2, TRBV11-1, TRBV11-3, TRBV13, TRBV2, TRBV27, TRBV28, TRBV4-1, TRBV5-1, TRBV5-4, TRBV5-5, TRBV5-6, TRBV6-5,
TRBV6-7, TRBV7-2, TRBV7-6, TRBV7-9, UXS1

Gene class: Blood expression cluster 6: T-cells - T-cell receptor
